Organism: Homo sapiens
Source: ChEA3 tissue library, lung
Content: genes co-expressed with the factor in samples of this tissue

Co-expressed genes (300):
NOPCHAP1, ODF2L, FRK, ATP9B, HELB, FSIP2, DDHD1, FAM241A, INTU, ADAM32, FAM228B, PARP15, SHPRH, KPNA5, KIAA1328, MIPOL1, CLN5, SULT1B1, CYB5R4, ADAMTSL3, RPAP2, AGO3, TMEM212, WDPCP, HLA-DQA1,
ZNF471, ERVW-1, NEDD4, CCDC125, SZT2, OPHN1, CFAP69, RASEF, ACOT11, ZNF493, FBXO15, ASB3, B4GALNT2, SFT2D2, ZNF37BP, MTRFR, MAB21L3, ZSCAN30, SOD2, ZC3H11D, APOL4, C2CD3, TBC1D8B, KCNB1, SPTLC3,
ORC4, BLOC1S6, REV3L, ASTN2, CYSLTR1, MYLK3, CFAP54, CYP46A1, RPS6KA5, TMEM182, ABCC9, TMEM45A, PGM5P2, CCDC122, FTO, TCAF2, PCDHA4, CCDC144A, SPATA6L, TBC1D32, ALPK1, HTN1, C4BPB, CYP3A5, CCDC144BP,
ZNF519, UNC80, SLC35E3, PPIP5K2, AL023806.1, STK33, RP11-536C10.3, ALG11, NFX1, CFLAR, ATP10B, ATXN3, CCDC169, STK3, EYS, SPINK9, TIGD1, PGBD2, MYORG, VPS13B, GADL1, ACSM2A, ZNF562, CCDC30, POTEC,
ZNF670-ZNF695, L2HGDH, SRD5A1, FGF13, WTIP, CYB5R5, RP11-47I22.4, LCLAT1, RDH16, ZNF506, INO80C, NXNL2, SCART1, MPV17L, PEAK1, METTL21A, DPY19L2P2, RP11-10O17.1, AP002962.1, ZNF445, CAPS2, EFCAB3, SHISA9, C15orf40, RP11-153M7.3,
CRYBB2P1, RP11-308D16.2, MORC4, IGFL4, RILPL2, BBS5, C4orf36, ZNF280D, USP33, AAK1, CHP2, REXO1L1P, LDHAL6CP, HERC2P8, TTC34, EPPIN, TBCK, HERC2P5, HTRA4, EPB41L4A, ASPA, RP11-9J18.1, CECR7, GNRHR2, GK5,
MCF2L2, CACNB4, GSG1, PUS7L, RP11-307A17.2, FAM221A, FAM47E, KLF8, AC008072.1, RP11-749H20.3, STARD8, ABCA9, RP11-484L7.2, TEX9, TCTN1, LINC02898, RGMA, GLIPR1L2, PACRGL, HLA-L, MED9, LRRTM4, ACSF3, EFCAB6, SCD5,
RP1-76C18.1, NEGR1, ANKRD36BP2, TPH2, SERPINA10, MTO1, MGAT4C, RP11-192H23.4, SHC4, AC073333.1, RP5-1000K24.2, SLC38A9, SPP2, TOGARAM2, CTD-2554C21.2, NIBAN3, SLCO1A2, DYNAP, SLC22A25, DNTTIP2, MROH7, HTN3, TECRL, CSPG4P12, AL136097.1,
PDE4DIP, XKR9, UTS2B, CES3, COL28A1, AKR1B15, OR4A14P, CCDC90B, RP11-526A4.1, ZBTB37, TEX35, ZNF429, XAF1, FGGY, ZNF780A, ZKSCAN3, GYG2P1, UGGT2, ANKRD20A3P, TRIM22, THUMPD1, ZNF480, BCAS3, TET2, FER,
KLHL33, KIR3DX1, DNM1P51, DELEC1, ZNF124, CT476828.20, UGT8, SLC60A2, NADSYN1, ZNF793, FBXL20, KCNC4, SLC14A2, PDE12, ZNF788P, RP11-402K9.1, SKINT1L, ADH4, TTC7B, RP11-74M13.4, ANKLE1, GTF2IP20, RP11-1023L17.2, GTF2IP13, NAPG,
REDIC1, ANKRD20A8P, KATNAL2, CA5B, PDE6A, CFAP92, ZNF224, RAD51D, AC009060.1, ROCK1P1, SSBP2, SLC2A5, ZDHHC15, USP15, FCRL5, LRIG2, ZNF621, SMAD2, GSTM2, CT476828.21, CT476828.5, PLEKHA5, FERRY3, RP11-646I6.3, PATE4,
DUX4L19, FAM120C, DMD, RP1L1, GOLGA8F, PCSK5, CNKSR3, AC009299.4, NME7, ZNF675, DNAJC10, BAZ2B, RP11-432M8.5, SAR1B, S100PBP, LRCH3, RGPD5, ZNF37A, KIAA2012, MBD5, ESCO1, CHST12, SMG1P7, IGHVII-30-43, POLR2J3

Transcription factor: REL (REL proto-oncogene, NF-kB subunit)
